morphogenesis of an epithelium (GO:0002009)
Caenorhabditis elegans, WormEnrichr library GO Biological Process GeneRIF Predicted zscore

Set type: genes predicted for the term from their co-expression with genes already linked to it

Genes (200):
rig-1, epi-1, tub-2, ebax-1, toe-4, jmjd-3.1, cdh-3, dys-1, F53B3.3, unc-73, plx-2, ifa-3, lrp-2, C09F9.2, ddr-1, ZK287.1, blmp-1, dnbp-1, dre-1, clec-78, F14B4.1, alg-1, eps-8, Y75B8A.6, cdh-4,
ten-1, mab-20, myrf-2, dpy-21, tln-1, plx-1, ced-11, R09E10.5, unc-6, zfp-1, W01C8.5, ztf-6, daf-3, atgp-1, ajm-1, W03G11.4, F47G4.4, F14B8.5, sym-1, let-805, fmil-1, apa-2, wdfy-3, T19C4.1, col-76,
ttx-1, bam-2, crb-1, par-1, tmc-2, dgn-1, C46C2.2, ptp-1, fhod-1, ephx-1, lin-59, Y39G10AR.11, gck-4, gldi-9, chd-3, nlr-1, sma-1, din-1, C06B8.7, vab-3, C08G9.2, uig-1, syg-2, sdn-1, cst-2,
coh-1, D2005.6, unc-68, unc-70, F10G8.8, sec-16A.2, gei-4, F11D5.1, zag-1, dpy-22, lron-11, sma-9, set-19, vab-10, dep-1, egl-30, unc-33, dex-1, hsp-3, egl-46, ncam-1, ptp-3, unc-5, sax-3, zfh-2,
ptrn-1, klc-2, unc-44, ddr-2, noah-2, lam-2, fln-2, grdn-1, grh-1, daf-19, col-99, deb-1, rbc-1, atf-2, F39C12.1, mig-10, magi-1, frm-5.1, igcm-3, cdh-9, madd-2, toca-1, wdr-62, igcm-1, rrc-1,
rsf-1, pha-4, lgl-1, F46H5.4, T28D6.4, lrk-1, let-526, F43B10.1, spc-1, K09F5.6, gogo-1, rga-2, nid-1, rga-9, scd-1, mig-6, sup-37, clc-8, nab-1, cdh-5, exc-7, tag-278, acy-3, chd-7, dlg-1,
mig-15, fmi-1, cdh-1, nsy-1, kpc-1, hbl-1, hum-6, cam-1, ptr-25, unc-51, B0198.3, lin-17, lrch-1, zoo-1, slo-1, ldb-1, chts-1, gap-2, rpm-1, osg-1, ncx-3, shn-1, mig-38, unc-83, attf-4,
aat-3, egl-19, F25F8.1, hum-4, fasn-1, unc-112, dip-2, afd-1, Y64G10A.7, sup-26, R03H10.2, ttyh-1, cfi-1, unc-53, cbp-1, syd-2, set-16, F53B3.5, syg-1, lam-1, noah-1, hlb-1, ltd-1, jac-1, gei-8
